Structure: upper jaw incisor (part 1 of 2)
Species: Mus musculus
Database: Alliance of Genome Resources curated wild-type expression
Identifier: EMAPA:17939
Parent terms: is a incisor; part of upper jaw tooth
Child terms with annotated genes: upper jaw incisor epithelium (40); upper jaw incisor mesenchyme (34)
Aspect: anatomical structure

Genes expressed here (764):
- Mmgt1: (TS23, RNA in situ) PMID:21267068
- Ndufs1: (TS23, RNA in situ) PMID:21267068
- C9orf72: (TS23, RNA in situ) PMID:21267068
- Acly: (TS23, RNA in situ) PMID:21267068
- Myh14: (TS23, RNA in situ) PMID:21267068
- Il17rd: (TS23, RNA in situ) PMID:21267068
- Arl8b: (TS23, RNA in situ) PMID:21267068
- Krt14: (TS23, RNA in situ) PMID:21267068
- Ahcyl2: (TS23, RNA in situ) PMID:21267068
- Gdpd1: (TS23, RNA in situ) PMID:21267068
- Runx2: (TS23, RNA in situ) PMID:21267068
- BC016548: (TS23, RNA in situ) PMID:21267068
- Cinp: (TS23, RNA in situ) PMID:21267068
- Atosa: (TS23, RNA in situ) PMID:21267068
- Fubp3: (TS23, RNA in situ) PMID:21267068
- Pds5a: (TS23, RNA in situ) PMID:21267068
- Card10: (TS23, RNA in situ) PMID:21267068
- Cdk5rap1: (TS23, RNA in situ) PMID:21267068
- Gtf3c2 (general transcription factor IIIC, polypeptide 2, beta): (TS23, RNA in situ) PMID:21267068
- Phf14: (TS23, RNA in situ) PMID:21267068
- Fkbp9: (TS23, RNA in situ) PMID:21267068
- Fst: (TS23, RNA in situ) PMID:21267068
- Usf1: (TS23, RNA in situ) PMID:21267068
- Unc5d: (TS23, RNA in situ) PMID:21267068
- Gbp6: (TS23, RNA in situ) PMID:21267068
- Nherf1: (TS23, RNA in situ) PMID:21267068
- Furin: (TS23, RNA in situ) PMID:21267068
- Lss: (TS23, RNA in situ) PMID:21267068
- Foxn2: (TS23, RNA in situ) PMID:21267068
- Rps27l (ribosomal protein S27-like): (TS23, RNA in situ) PMID:21267068
- Zfp184: (TS23, RNA in situ) PMID:21267068
- Aatf: (TS23, RNA in situ) PMID:21267068
- Sem1: (TS23, RNA in situ) PMID:21267068
- Ak4: (TS23, RNA in situ) PMID:21267068
- Robo1: (TS23, RNA in situ) PMID:21267068
- Hdac4: (TS23, RNA in situ) PMID:21267068
- Agap1: (TS23, RNA in situ) PMID:21267068
- Fabp3: (TS23, RNA in situ) PMID:21267068
- Pde9a: (TS23, RNA in situ) PMID:21267068
- Rab6a: (TS23, RNA in situ) PMID:21267068
- Pak1: (TS23, RNA in situ) PMID:21267068
- Etv6: (TS23, RNA in situ) PMID:21267068
- Apex1: (TS23, RNA in situ) PMID:21267068
- Tpr (translocated promoter region, nuclear basket protein): (TS23, RNA in situ) PMID:21267068
- Rarb: (TS23, RNA in situ) PMID:21267068
- Amd1: (TS23, RNA in situ) PMID:21267068
- Cngb1: (TS23, RNA in situ) PMID:21267068
- Clca2: (TS23, RNA in situ) PMID:21267068
- Iqgap2: (TS23, RNA in situ) PMID:21267068
- Pabpc6 (poly(A) binding protein, cytoplasmic 6): (TS23, RNA in situ) PMID:21267068
- Trp73 (transformation related protein 73): (TS23, RNA in situ) PMID:21267068
- Actg2 (actin, gamma 2, smooth muscle, enteric): (TS27, RT-PCR) PMID:20487000; (TS28, RT-PCR) PMID:20487000
- Parp8: (TS23, RNA in situ) PMID:21267068
- 2900026A02Rik (RIKEN cDNA 2900026A02 gene): (TS23, RNA in situ) PMID:21267068
- Srpx2: (TS23, RNA in situ) PMID:21267068
- Pip5k1a: (TS23, RNA in situ) PMID:21267068
- Ppargc1a: (TS23, RNA in situ) PMID:21267068
- Serp1: (TS23, RNA in situ) PMID:21267068
- Ivns1abp: (TS23, RNA in situ) PMID:21267068
- Orc6: (TS23, RNA in situ) PMID:21267068
- Gm6676: (TS23, RNA in situ) PMID:21267068
- Krt75: (TS23, RNA in situ) PMID:21267068
- Spint2: (TS23, RNA in situ) PMID:21267068
- Tex19.1: (TS23, RNA in situ) PMID:21267068
- Psmc3ip: (TS23, RNA in situ) PMID:21267068
- Cxadr: (TS23, RNA in situ) PMID:21267068
- P4ha1: (TS23, RNA in situ) PMID:21267068
- Lrrk2: (TS22, RNA in situ) PMID:23675505
- Melk (maternal embryonic leucine zipper kinase): (TS23, RNA in situ) PMID:21267068
- Ncoa6: (TS23, RNA in situ) PMID:21267068
- Ephb6: (TS23, RNA in situ) PMID:21267068
- Coxfa4: (TS23, RNA in situ) PMID:21267068
- Slc1a5: (TS23, RNA in situ) PMID:21267068
- Sec16b: (TS23, RNA in situ) PMID:21267068
- Lamp5: (TS23, RNA in situ) PMID:21267068
- Fgg: (TS23, RNA in situ) PMID:21267068
- Serpinb5: (TS23, RNA in situ) PMID:21267068
- Smyd5: (TS23, RNA in situ) PMID:21267068
- D630045J12Rik: (TS23, RNA in situ) PMID:21267068
- Large2: (TS23, RNA in situ) PMID:21267068
- Noc4l: (TS23, RNA in situ) PMID:21267068
- Cpap: (TS23, RNA in situ) PMID:21267068
- Cblb: (TS23, RNA in situ) PMID:21267068
- Tbc1d8: (TS23, RNA in situ) PMID:21267068
- Gli1: (TS21, RNA in situ) PMID:9655803; (TS22, RNA in situ) PMID:9655803
- Ubash3b: (TS23, RNA in situ) PMID:21267068
- Hap1 (huntingtin-associated protein 1): (TS23, RNA in situ) PMID:21267068
- Epha2: (TS23, RNA in situ) PMID:21267068
- Cbx1 (chromobox 1): (TS23, RNA in situ) PMID:21267068
- Msx1: (TS22, RNA in situ) PMID:18329379; (TS21, RNA in situ) PMID:18329379
- Lrrc15: (TS23, RNA in situ) PMID:21267068
- Bambi: (TS23, RNA in situ) PMID:21267068
- Gli3: (TS21, RNA in situ) PMID:9655803
- Ly6d: (TS23, RNA in situ) PMID:21267068
- Pwwp3a: (TS23, RNA in situ) PMID:21267068
- Nod1: (TS23, RNA in situ) PMID:21267068
- Plekha7: (TS23, RNA in situ) PMID:21267068
- Isg20l2: (TS23, RNA in situ) PMID:21267068
- Mmp20: (TS28, RT-PCR) PMID:20487000; (TS27, RT-PCR) PMID:20487000; 1 more
- Hmgb2: (TS23, RNA in situ) PMID:21267068
- Nkx3-1: (TS23, RNA in situ) PMID:21267068
- Nbl1: (TS23, RNA in situ) PMID:21267068
- Scd3: (TS23, RNA in situ) PMID:21267068
- Bcl7a (B cell CLL/lymphoma 7A): (TS23, RNA in situ) PMID:21267068
- Epb41l1: (TS23, RNA in situ) PMID:21267068
- Pdgfa: (TS28, RT-PCR) PMID:20487000; (TS27, RT-PCR) PMID:20487000; 1 more
- Dlx1: (TS23, RNA in situ) PMID:21267068
- Sgms2: (TS23, RNA in situ) PMID:21267068
- Ext1: (TS23, RNA in situ) PMID:21267068
- Foxf1: (TS23, RNA in situ) PMID:21267068
- Perp: (TS23, RNA in situ) PMID:21267068
- Igf1: (TS27, RT-PCR) PMID:20487000; (TS28, RT-PCR) PMID:20487000
- Stambpl1: (TS23, RNA in situ) PMID:21267068
- Kremen2: (TS23, RNA in situ) PMID:21267068
- Timm23 (translocase of inner mitochondrial membrane 23): (TS23, RNA in situ) PMID:21267068
- Dhcr24 (24-dehydrocholesterol reductase): (TS23, RNA in situ) PMID:21267068
- Cd164: (TS23, RNA in situ) PMID:21267068
- Ambn (ameloblastin): (TS28, RT-PCR) PMID:20487000; (TS25, RT-PCR) PMID:20487000; 1 more
- Lamb1: (TS23, RNA in situ) PMID:21267068
- Plekhg3: (TS23, RNA in situ) PMID:21267068
- Me3: (TS23, RNA in situ) PMID:21267068
- Zfp664: (TS23, RNA in situ) PMID:21267068
- Mgst3: (TS23, RNA in situ) PMID:21267068
- Nacc2 (nucleus accumbens associated 2, BEN and BTB (POZ) domain containing): (TS23, RNA in situ) PMID:21267068
- Atl2: (TS23, RNA in situ) PMID:21267068
- Ncor2: (TS23, RNA in situ) PMID:21267068
- Mybbp1a: (TS23, RNA in situ) PMID:21267068
- Nup43: (TS23, RNA in situ) PMID:21267068
- Cenpo: (TS23, RNA in situ) PMID:21267068
- Hmox2: (TS23, RNA in situ) PMID:21267068
- Gad1: (TS23, RNA in situ) PMID:21267068
- Nme7: (TS23, RNA in situ) PMID:21267068
- Slc27a1: (TS23, RNA in situ) PMID:21267068
- Slc25a13: (TS23, RNA in situ) PMID:21267068
- Tonsl: (TS23, RNA in situ) PMID:21267068
- Nhs: (TS24, RNA in situ) PMID:14564667
- Agpat5: (TS23, RNA in situ) PMID:21267068
- Lama3: (TS23, RNA in situ) PMID:21267068
- Uqcr10: (TS23, RNA in situ) PMID:21267068
- Gmnn: (TS23, RNA in situ) PMID:21267068
- Fiz1: (TS23, RNA in situ) PMID:21267068
- Actb (actin, beta): (TS27, RT-PCR) PMID:20487000; (TS28, RT-PCR) PMID:20487000
- Mycn: (TS23, RNA in situ) PMID:21267068
- Pip4k2a: (TS23, RNA in situ) PMID:21267068
- Lpar2: (TS23, RNA in situ) PMID:21267068
- Zfp385a (zinc finger protein 385A): (TS23, RNA in situ) PMID:21267068
- F11r: (TS23, RNA in situ) PMID:21267068
- Tcf25: (TS23, RNA in situ) PMID:21267068
- Med14: (TS23, RNA in situ) PMID:21267068
- Mirlet7c-2: (TS27, RT-PCR) PMID:20487000; (TS25, RT-PCR) PMID:20487000; 1 more
- Cadm1: (TS23, RNA in situ) PMID:21267068
- Jup: (TS23, RNA in situ) PMID:21267068
- Ppip5k2: (TS23, RNA in situ) PMID:21267068
- Inhba: (TS23, RNA in situ) PMID:21267068
- Plekha3: (TS23, RNA in situ) PMID:21267068
- Sec11a: (TS23, RNA in situ) PMID:21267068
- Mcm8: (TS23, RNA in situ) PMID:21267068
- Pam: (TS23, RNA in situ) PMID:21267068
- En1: (TS23, RNA in situ) PMID:21267068
- Ppp2r1b (protein phosphatase 2, regulatory subunit A, beta): (TS23, RNA in situ) PMID:21267068
- Hes1: (TS23, RNA in situ) PMID:21267068
- Rasa3: (TS23, RNA in situ) PMID:21267068
- Mmp9: (TS23, RNA in situ) PMID:21267068
- 4930555G01Rik: (TS23, RNA in situ) PMID:21267068
- Itgav: (TS23, RNA in situ) PMID:21267068
- Rnf144b: (TS23, RNA in situ) PMID:21267068
- Hprt1: (TS23, RNA in situ) PMID:21267068
- Saraf: (TS23, RNA in situ) PMID:21267068
- Fat2: (TS23, RNA in situ) PMID:21267068
- Meis1: (TS23, RNA in situ) PMID:21267068
- Il16: (TS23, RNA in situ) PMID:21267068
- Suclg2: (TS23, RNA in situ) PMID:21267068
- Ssr1 (signal sequence receptor, alpha): (TS23, RNA in situ) PMID:21267068
- Maf: (TS23, RNA in situ) PMID:21267068
- Tnfrsf19: (TS21, RNA in situ) PMID:14699584; (TS23, RNA in situ) PMID:21267068
- Atxn2: (TS26, RNA in situ) PMID:16765103
- Slc9b2: (TS23, RNA in situ) PMID:21267068
- Pcmtd1: (TS23, RNA in situ) PMID:21267068
- Fam180a: (TS23, RNA in situ) PMID:21267068
- Smad1: (TS25, immunohistochemistry) PMID:22753148
- Acvr1b: (TS23, RNA in situ) PMID:21267068
- Polr2l (polymerase (RNA) II (DNA directed) polypeptide L): (TS23, RNA in situ) PMID:21267068
- Strap: (TS23, RNA in situ) PMID:21267068
- Ifitm7: (TS23, RNA in situ) PMID:21267068
- Amelx: (TS25, RT-PCR) PMID:20487000; (TS28, RT-PCR) PMID:20487000; 1 more
- Smad9: (TS25, immunohistochemistry) PMID:22753148
- Gli2: (TS21, RNA in situ) PMID:9655803
- Tmem132c: (TS23, RNA in situ) PMID:21267068
- Smad3 (SMAD family member 3): (TS23, immunohistochemistry) PMID:18329379
- Neo1: (TS26, RNA in situ) PMID:9441666
- Plekha2: (TS23, RNA in situ) PMID:21267068
- Col27a1: (TS26, RNA in situ) PMID:12766169
- Dhx9: (TS23, RNA in situ) PMID:21267068
- Slc25a39: (TS23, RNA in situ) PMID:21267068
- Tacstd2: (TS23, RNA in situ) PMID:21267068
- Lama5: (TS23, RNA in situ) PMID:21267068
- Serpinb1b: (TS23, RNA in situ) PMID:21267068
- Dpy30: (TS23, RNA in situ) PMID:21267068
- Fkbp14: (TS23, RNA in situ) PMID:21267068
- Frmd5 (FERM domain containing 5): (TS23, RNA in situ) PMID:21267068
- Lims1: (TS23, RNA in situ) PMID:21267068
- Mdm2: (TS22, RNA in situ) PMID:9651526
- Kif2c: (TS23, RNA in situ) PMID:21267068
- Chst2: (TS23, RNA in situ) PMID:21267068
- Msmo1: (TS23, RNA in situ) PMID:21267068
- Dmp1: (TS28, RT-PCR) PMID:20487000; (TS27, RT-PCR) PMID:20487000
- Smpd3: (TS23, RNA in situ) PMID:21267068
- Col18a1: (TS23, RNA in situ) PMID:21267068
- Notch1: (TS23, RNA in situ) PMID:21267068
- Kat2a: (TS23, RNA in situ) PMID:21267068
- Thbd: (TS23, RNA in situ) PMID:21267068
- Aimp2: (TS23, RNA in situ) PMID:21267068
- Pfkp: (TS23, RNA in situ) PMID:21267068
- Pfkl: (TS23, RNA in situ) PMID:21267068
- Ppa1: (TS23, RNA in situ) PMID:21267068
- Socs6: (TS23, RNA in situ) PMID:21267068
- Hspa2: (TS23, RNA in situ) PMID:21267068
- Arpc5l: (TS23, RNA in situ) PMID:21267068
- Bmi1: (TS23, RNA in situ) PMID:21267068
- Pfkfb3 (6-phosphofructo-2-kinase/fructose-2,6-biphosphatase 3): (TS23, RNA in situ) PMID:21267068
- Serpine2: (TS23, RNA in situ) PMID:21267068
- Shh: (TS21, RNA in situ) PMID:21455944; (TS21, RNA in situ) PMID:10704389; 5 more
- Krt5: (TS23, RNA in situ) PMID:21267068
- Fgfrl1: (TS23, RNA in situ) PMID:21267068
- Capg: (TS23, RNA in situ) PMID:21267068
- Snx10: (TS24, immunohistochemistry) PMID:22174188
- Arhgap11a: (TS23, RNA in situ) PMID:21267068
- Col24a1: (TS24, RNA in situ) PMID:12874293
- Actc1 (actin, alpha, cardiac muscle 1): (TS27, RT-PCR) PMID:20487000; (TS28, RT-PCR) PMID:20487000
- Polr2k: (TS23, RNA in situ) PMID:21267068
- Rmp64: (TS23, RNA in situ) PMID:21267068
- Asns: (TS23, RNA in situ) PMID:21267068
- Parm1: (TS23, RNA in situ) PMID:21267068
- Rpl27 (ribosomal protein L27): (TS27, RT-PCR) PMID:20487000; (TS28, RT-PCR) PMID:20487000
- Prmt1: (TS23, RNA in situ) PMID:21267068
- Emp2: (TS23, RNA in situ) PMID:21267068
- Gem: (TS23, RNA in situ) PMID:21267068
- Pcyt1b: (TS23, RNA in situ) PMID:21267068
- Supt16 (SPT16, facilitates chromatin remodeling subunit): (TS23, RNA in situ) PMID:21267068
- Stam2: (TS23, RNA in situ) PMID:21267068
- Edaradd: (TS23, RNA in situ) PMID:21267068
- Smarca4: (TS23, RNA in situ) PMID:21267068
- Idi1: (TS23, RNA in situ) PMID:21267068
- Npnt: (TS23, RNA in situ) PMID:21267068
- Etv5 (ets variant 5): (TS23, RNA in situ) PMID:21267068
- Litaf: (TS23, RNA in situ) PMID:21267068
- Pak6: (TS23, RNA in situ) PMID:21267068
- Dsc2: (TS23, RNA in situ) PMID:21267068
- Prxl2a: (TS23, RNA in situ) PMID:21267068
- Wnt10a: (TS28, RNA in situ) PMID:38274045; (TS23, RNA in situ) PMID:38274045; 2 more
- Abhd17c: (TS23, RNA in situ) PMID:21267068
- Hmga2: (TS26, RNA in situ) PMID:16765103
- Acaca: (TS23, RNA in situ) PMID:21267068
- Uchl4: (TS23, RNA in situ) PMID:21267068
- Hs6st1: (TS23, RNA in situ) PMID:21267068
- Txnl4a: (TS23, RNA in situ) PMID:21267068
- Aspa: (TS23, RNA in situ) PMID:21267068
- Mmd: (TS23, RNA in situ) PMID:21267068
- Tbx1: (TS23, RNA in situ) PMID:21267068; (TS24, knock-in reporter) PMID:20816801; 1 more
- Smad5: (TS23, RNA in situ) PMID:21267068; (TS25, immunohistochemistry) PMID:22753148
- Casp3: (TS22, immunohistochemistry) PMID:22753148
- Ilf2: (TS23, RNA in situ) PMID:21267068
- Ndufs5-ps: (TS23, RNA in situ) PMID:21267068
- Prdm15: (TS23, RNA in situ) PMID:21267068
- Cse1l (chromosome segregation 1 like): (TS23, RNA in situ) PMID:21267068
- Mtx1: (TS23, RNA in situ) PMID:21267068
- Epha3: (TS23, RNA in situ) PMID:21267068
- Slc38a1: (TS23, RNA in situ) PMID:21267068
- Fam167a: (TS23, RNA in situ) PMID:21267068
- Gm3099: (TS23, RNA in situ) PMID:21267068
- Enpp2: (TS23, RNA in situ) PMID:21267068
- Cxcr4: (TS23, RNA in situ) PMID:21267068
- Slc7a1: (TS23, RNA in situ) PMID:21267068
- Spdl1: (TS23, RNA in situ) PMID:21267068
- Rela: (TS23, RNA in situ) PMID:21267068
- Hras: (TS23, RNA in situ) PMID:21267068
- Mak16: (TS23, RNA in situ) PMID:21267068
- Plch2: (TS23, RNA in situ) PMID:21267068
- Nr2f2: (TS23, RNA in situ) PMID:21267068
- Slc3a2: (TS23, RNA in situ) PMID:21267068
- Bcl11a (BCL11 transcription factor A): (TS23, RNA in situ) PMID:21267068
- Il12rb2: (TS23, RNA in situ) PMID:21267068
- Txnrd2: (TS23, RNA in situ) PMID:21267068
- Slc35e1: (TS23, RNA in situ) PMID:21267068
- Adgrg1: (TS23, RNA in situ) PMID:21267068
- Tspan4: (TS23, RNA in situ) PMID:21267068
- Uchl5: (TS23, RNA in situ) PMID:21267068
- Krt13: (TS23, RNA in situ) PMID:21267068
- Mtmr7: (TS23, RNA in situ) PMID:21267068
- Adgra3: (TS23, RNA in situ) PMID:21267068
- Enam: (TS27, western) PMID:20487000; (TS28, RT-PCR) PMID:20487000; 3 more
- Mapk13: (TS23, RNA in situ) PMID:21267068
- Fkbp7: (TS23, RNA in situ) PMID:21267068
- Slc39a8: (TS23, RNA in situ) PMID:21267068
- Rimklb: (TS23, RNA in situ) PMID:21267068
- Dkk1: (TS25, RNA in situ) PMID:38274045; (TS27, RNA in situ) PMID:38274045; 2 more
- Zfp599: (TS23, RNA in situ) PMID:21267068
- Ier5l: (TS23, RNA in situ) PMID:21267068
- Tmem254: (TS23, RNA in situ) PMID:21267068
- Vkorc1: (TS23, RNA in situ) PMID:21267068
- Ldlr: (TS23, RNA in situ) PMID:21267068
- Bora: (TS23, RNA in situ) PMID:21267068
- Grpel1: (TS23, RNA in situ) PMID:21267068
- Zfp462: (TS23, RNA in situ) PMID:21267068
- Ndufa9: (TS23, RNA in situ) PMID:21267068
- Parvb: (TS23, RNA in situ) PMID:21267068
- Uhrf1: (TS23, RNA in situ) PMID:21267068
- Wnk4: (TS23, RNA in situ) PMID:21267068
- Tmem97: (TS23, RNA in situ) PMID:21267068
- Slc38a2: (TS23, RNA in situ) PMID:21267068
- Phf11d (PHD finger protein 11D): (TS23, RNA in situ) PMID:21267068
- Chst15: (TS23, RNA in situ) PMID:21267068
- Flrt3: (TS23, RNA in situ) PMID:21267068
- Spry4: (TS23, RNA in situ) PMID:21267068
- Crabp2: (TS23, RNA in situ) PMID:21267068
- Tes: (TS23, RNA in situ) PMID:21267068
- Ube2j1: (TS23, RNA in situ) PMID:21267068
- Mir214: (TS25, RT-PCR) PMID:20487000; (TS27, RT-PCR) PMID:20487000; 1 more
- Kcnmb4: (TS23, RNA in situ) PMID:21267068
- Krt15: (TS23, RNA in situ) PMID:21267068
- Get1 (guided entry of tail-anchored proteins factor 1): (TS23, RNA in situ) PMID:21267068
- Arxes1: (TS23, RNA in situ) PMID:21267068
- Smc2: (TS23, RNA in situ) PMID:21267068
- Slc31a1: (TS23, RNA in situ) PMID:21267068
- Arrb1: (TS23, RNA in situ) PMID:21267068
- Med25 (mediator complex subunit 25): (TS23, RNA in situ) PMID:21267068
- Vav3: (TS23, RNA in situ) PMID:21267068
- Sp5 (trans-acting transcription factor 5): (TS23, RNA in situ) PMID:21267068
- Pcolce2: (TS23, RNA in situ) PMID:21267068
- Cep170b: (TS23, RNA in situ) PMID:21267068
- Ckap5: (TS23, RNA in situ) PMID:21267068
- Itga4: (TS22, immunohistochemistry) PMID:8522070
- Pitrm1: (TS23, RNA in situ) PMID:21267068
- Rad54l: (TS23, RNA in situ) PMID:21267068
- Galnt1: (TS23, RNA in situ) PMID:21267068
- Gjc1: (TS23, RNA in situ) PMID:21267068
- Sox8: (TS23, RNA in situ) PMID:21267068
- Serpinb6b: (TS23, RNA in situ) PMID:21267068
- Krt6a: (TS23, RNA in situ) PMID:21267068
- Rogdi: (TS24, RNA in situ) PMID:38172607
- Fryl (FRY like transcription coactivator): (TS23, RNA in situ) PMID:21267068
- Sec61a1: (TS23, RNA in situ) PMID:21267068
- Alox12e: (TS23, RNA in situ) PMID:21267068
- Utp25: (TS23, RNA in situ) PMID:21267068
- Prkci: (TS23, RNA in situ) PMID:21267068
- Pitx1: (TS23, RNA in situ) PMID:21267068
- Gpc1: (TS23, RNA in situ) PMID:21267068
- Sack1f: (TS23, RNA in situ) PMID:21267068
- Dcun1d5 (defective in cullin neddylation 1 domain containing 5): (TS23, RNA in situ) PMID:21267068
- Scarb1: (TS23, RNA in situ) PMID:21267068
- Vldlr (very low density lipoprotein receptor): (TS23, RNA in situ) PMID:21267068
- Bcat1: (TS23, RNA in situ) PMID:21267068
- Nip7: (TS23, RNA in situ) PMID:21267068
- Rrs1: (TS23, RNA in situ) PMID:21267068
- Ppl: (TS23, RNA in situ) PMID:21267068
- Igsf9: (TS23, RNA in situ) PMID:21267068
- Lrrc8d: (TS23, RNA in situ) PMID:21267068
- Bub1b: (TS23, RNA in situ) PMID:21267068
- Xbp1: (TS24, RNA in situ) PMID:7693055
- Epcam: (TS23, RNA in situ) PMID:21267068
- Znrd2: (TS23, RNA in situ) PMID:21267068
- Acsl5: (TS23, RNA in situ) PMID:21267068
- Eif2s1: (TS23, RNA in situ) PMID:21267068
- Usp15: (TS23, RNA in situ) PMID:21267068
- Mybl2: (TS23, RNA in situ) PMID:21267068
- Rrm1: (TS23, RNA in situ) PMID:21267068
- Casz1: (TS23, RNA in situ) PMID:21267068
- Acp1: (TS23, RNA in situ) PMID:21267068
- Timm8b: (TS23, RNA in situ) PMID:21267068
- Ets1: (TS22, RNA in situ) PMID:33460639; (TS24, RNA in situ) PMID:33460639
- Sp6: (TS23, RNA in situ) PMID:21267068
- Ca2: (TS23, RNA in situ) PMID:21267068; (TS21, RNA in situ) PMID:41253813
- Ptp4a1: (TS23, RNA in situ) PMID:21267068
- Wasf1: (TS23, RNA in situ) PMID:21267068
- Lrp11: (TS23, RNA in situ) PMID:21267068
- Krt19 (keratin 19): (TS23, RNA in situ) PMID:21267068
- Kif23: (TS23, RNA in situ) PMID:21267068
- Gxylt2: (TS23, RNA in situ) PMID:21267068
- Lad1: (TS23, RNA in situ) PMID:21267068
- Ier2: (TS23, RNA in situ) PMID:21267068
- Aldh1a3: (TS23, RNA in situ) PMID:21267068
- Lsr: (TS23, RNA in situ) PMID:21267068
- Itga3 (integrin alpha 3): (TS23, RNA in situ) PMID:21267068
- Nav2: (TS23, RNA in situ) PMID:21267068
- Nceh1 (neutral cholesterol ester hydrolase 1): (TS23, RNA in situ) PMID:21267068
- C1qbp: (TS23, RNA in situ) PMID:21267068
- D16Ertd472e: (TS23, RNA in situ) PMID:21267068
- Bub1: (TS23, RNA in situ) PMID:21267068
- Emb: (TS23, RNA in situ) PMID:21267068
- Slc39a10: (TS23, RNA in situ) PMID:21267068
- Egr3: (TS23, RNA in situ) PMID:21267068
- Drosha: (TS23, RNA in situ) PMID:21267068
- Ccz1: (TS23, RNA in situ) PMID:21267068
- Sms: (TS23, RNA in situ) PMID:21267068
- S100a9: (TS23, RNA in situ) PMID:21267068
